# screen

Organism: Homo sapiens
Source: Harmonizome dataset GeneRIF Biological Term Annotations
Set type: biological term
Association: gene-biological term associations from literature-supported statements describing functions of genes
Measurement: association by literature curation

Genes (158):
TYRO3, GINS3, ACE, PGR, BMAL1, AKR1B1, UXT, MST1, BMP7, INPPL1, HDAC6, SIX3, WIF1, INS, XPC, TPT1, TRAF3, BRAF, KDM5B, TNF, NELFCD, EPM2A, KEAP1, BRCA1, PIK3CA,
PIGA, SOSTDC1, CLOCK, ATXN3, PKLR, SIX1, ALDH1A2, SLC30A8, CYP3A4, F13A1, MVP, SERPINE1, EWSR1, SLC25A13, ATL1, ARAF, EGFR, UCHL5, SMN1, TMED3, DFNB33, ROS1, DDX20, AVP, RIPK2,
HGF, KMT2A, MFN2, TBX1, IL10, FLRT2, ADAM29, NFE2L2, CUL7, NF1, RBM38, SFN, NDUFAF6, ESR1, OPTC, KLF4, TERT, CAPN3, TP63, LACRT, MET, DDR2, ARAP3, TBC1D10C, IFNL3,
RHOU, LRRK2, RUNX1, ID2, PAPPA, SELP, BRF1, TP53, GAPDH, RXFP1, HSPB1, KIF11, AICDA, HS3ST3B1, ABCG2, AQP2, NEWENTRY, MIA2, PTPN2, SOX12, F5, COPS2, PTS, KIT, CBFB,
ARF1, RPE65, PTPN12, SORBS1, MTHFR, TNFRSF1B, NGDN, ATM, RASGRP3, PTCHD1, DAND5, FLT3, STIL, CDKN2A, LRAT, MUC16, MC4R, MAPT, APOA1, MMEL1, CALY, MITF, SLC20A2, EPM2AIP1, INSR,
ABCB1, SDF4, MAPKAPK2, HFE, HSPA5, DPYD, SLC18A3, KRAS, ARHGAP30, PTPRN, AMACR, RUNDC3B, PRKN, HSDL1, CFTR, TMEM134, BCL6, DRC4, ERBB2, CELIAC2, MYC, PPP2R2B, TNFAIP6, TERC, CBX4,
BRCA2, DMPK, SERPINA1, TGFBI, SPP1, ADAM19, DYSF, NPPB
